# GOBP_CATECHOLAMINE_SECRETION

Organism: Homo sapiens
Source: MSigDB 2026.2.Hs, GO biological process

catecholamine secretion

Members (38):
ABAT, ADORA2A, ADORA3, ADRA2A, ADRA2B, ADRA2C, CARTPT, CHGA, CHRNA4, CHRNA6, CHRNB2, CXCL12, DRD2, DRD3, DTNBP1, FFAR3, FGF20, GABBR1, GDNF, GHSR, GRK2, GRM2, GRM5, HTR2A, KCNA2,
KCNB1, OPRK1, OXT, P2RY1, PNOC, PRKN, SLC18A2, SNCA, STX1A, SYT1, SYT11, SYT4, VIP

Exact source: GO:0050432
